tail rounded
Caenorhabditis elegans, WormBase phenotype annotations

Tails change shape and undergo retraction thereby forming a 'peloderan' or 'rounded' adult tail.

Identifier: WBPhenotype:0000441
Parent terms: is a tail morphology variant

Genes whose perturbation gives this phenotype (2):
- egl-18 (Putative transcription factor egl-18): (allele) WBPaper00000762
- lin-26 (Transcription factor lin-26): (allele) WBPaper00000762
